Relations of Homo sapiens TNIP1 in MSigDB transcription factor motif sets, through Pathway Commons

TNIP1 has its expression controlled by EBF2; FOXF2; MEIS1; PAX4; REL; RELA.